# protein heterooligomerization

Organism: Dictyostelium discoideum
Source: Gene Ontology annotations
Aspect: biological process
Evidence codes: IDA direct assay

The process of creating protein oligomers, compounds composed of a small number, usually between three and ten, of component monomers that are not all identical. Oligomers may be formed by the polymerization of a number of monomers or the depolymerization of a large protein polymer.

Genes annotated directly (2):
- racE (Rho GTPase): involved in, IDA (has input rasC; part of response to cAMP) PMID:33238110
- rasC (Ras GTPase): involved in, IDA (has input racE; part of response to cAMP) PMID:33238110

Further genes annotated to more specific terms (1):
DDB_G0269370

Identifier: GO:0051291
Synonyms: protein heterooligomer assembly; protein heterooligomer biosynthesis; protein heterooligomer biosynthetic process; protein heterooligomer formation
Parent terms: is a protein complex oligomerization
Child terms with annotated genes: protein heterotetramerization (1)
